# nucleosome assembly (GO:0006334)

Organism: Homo sapiens
Source: miEAA, GO Annotations indirect mature

microRNAs (1049):
hsa-let-7a-2-3p, hsa-let-7a-3p, hsa-let-7a-5p, hsa-let-7b-3p, hsa-let-7b-5p, hsa-let-7c-3p, hsa-let-7c-5p, hsa-let-7d-5p, hsa-let-7e-5p, hsa-let-7f-1-3p, hsa-let-7f-2-3p, hsa-let-7f-5p, hsa-let-7g-3p, hsa-let-7g-5p, hsa-let-7i-5p, hsa-miR-1-3p, hsa-miR-1-5p, hsa-miR-100-3p, hsa-miR-100-5p, hsa-miR-101-3p, hsa-miR-101-5p, hsa-miR-103a-3p, hsa-miR-105-5p, hsa-miR-106a-5p, hsa-miR-106b-5p,
hsa-miR-107, hsa-miR-10a-5p, hsa-miR-10b-3p, hsa-miR-10b-5p, hsa-miR-1178-5p, hsa-miR-1183, hsa-miR-1185-1-3p, hsa-miR-1185-2-3p, hsa-miR-1193, hsa-miR-1199-5p, hsa-miR-1200, hsa-miR-1202, hsa-miR-122-5p, hsa-miR-1224-5p, hsa-miR-1225-5p, hsa-miR-1226-3p, hsa-miR-1228-3p, hsa-miR-1228-5p, hsa-miR-1229-3p, hsa-miR-1229-5p, hsa-miR-1233-3p, hsa-miR-1233-5p, hsa-miR-1236-3p, hsa-miR-1236-5p, hsa-miR-1237-5p,
hsa-miR-1238-5p, hsa-miR-124-3p, hsa-miR-1243, hsa-miR-1245b-5p, hsa-miR-1247-5p, hsa-miR-1253, hsa-miR-1257, hsa-miR-125a-5p, hsa-miR-125b-5p, hsa-miR-126-5p, hsa-miR-1261, hsa-miR-1262, hsa-miR-1267, hsa-miR-127-5p, hsa-miR-1273h-5p, hsa-miR-1275, hsa-miR-1276, hsa-miR-1277-5p, hsa-miR-128-3p, hsa-miR-1281, hsa-miR-1285-3p, hsa-miR-1287-5p, hsa-miR-1289, hsa-miR-129-1-3p, hsa-miR-129-2-3p,
hsa-miR-129-5p, hsa-miR-1290, hsa-miR-1291, hsa-miR-1292-3p, hsa-miR-1293, hsa-miR-1301-3p, hsa-miR-1303, hsa-miR-1304-5p, hsa-miR-1305, hsa-miR-1306-5p, hsa-miR-130a-5p, hsa-miR-130b-3p, hsa-miR-130b-5p, hsa-miR-132-3p, hsa-miR-1321, hsa-miR-1323, hsa-miR-1324, hsa-miR-133a-3p, hsa-miR-133a-5p, hsa-miR-133b, hsa-miR-134-5p, hsa-miR-1343-3p, hsa-miR-1343-5p, hsa-miR-135a-5p, hsa-miR-135b-5p,
hsa-miR-136-5p, hsa-miR-137-3p, hsa-miR-138-2-3p, hsa-miR-138-5p, hsa-miR-139-3p, hsa-miR-139-5p, hsa-miR-140-3p, hsa-miR-140-5p, hsa-miR-141-5p, hsa-miR-142-3p, hsa-miR-143-3p, hsa-miR-144-3p, hsa-miR-145-3p, hsa-miR-145-5p, hsa-miR-1468-3p, hsa-miR-146a-3p, hsa-miR-1470, hsa-miR-147a, hsa-miR-148b-3p, hsa-miR-149-3p, hsa-miR-149-5p, hsa-miR-150-5p, hsa-miR-151a-3p, hsa-miR-151a-5p, hsa-miR-153-3p,
hsa-miR-153-5p, hsa-miR-1537-5p, hsa-miR-154-3p, hsa-miR-155-5p, hsa-miR-15a-5p, hsa-miR-15b-5p, hsa-miR-16-1-3p, hsa-miR-16-5p, hsa-miR-17-3p, hsa-miR-17-5p, hsa-miR-181a-5p, hsa-miR-181b-5p, hsa-miR-181c-5p, hsa-miR-181d-5p, hsa-miR-182-5p, hsa-miR-183-3p, hsa-miR-183-5p, hsa-miR-185-5p, hsa-miR-186-3p, hsa-miR-186-5p, hsa-miR-187-5p, hsa-miR-18a-3p, hsa-miR-18b-3p, hsa-miR-1908-5p, hsa-miR-190a-3p,
hsa-miR-1910-5p, hsa-miR-1915-3p, hsa-miR-192-5p, hsa-miR-193b-3p, hsa-miR-193b-5p, hsa-miR-194-5p, hsa-miR-195-5p, hsa-miR-196a-3p, hsa-miR-196a-5p, hsa-miR-196b-5p, hsa-miR-1976, hsa-miR-199a-5p, hsa-miR-19a-3p, hsa-miR-19b-3p, hsa-miR-200a-3p, hsa-miR-200c-3p, hsa-miR-202-3p, hsa-miR-203b-3p, hsa-miR-203b-5p, hsa-miR-204-3p, hsa-miR-204-5p, hsa-miR-205-5p, hsa-miR-2053, hsa-miR-206, hsa-miR-208a-3p,
hsa-miR-208a-5p, hsa-miR-208b-3p, hsa-miR-208b-5p, hsa-miR-20a-3p, hsa-miR-20a-5p, hsa-miR-20b-5p, hsa-miR-21-5p, hsa-miR-211-5p, hsa-miR-2115-3p, hsa-miR-2117, hsa-miR-212-3p, hsa-miR-212-5p, hsa-miR-214-3p, hsa-miR-216a-3p, hsa-miR-216b-5p, hsa-miR-218-5p, hsa-miR-219a-1-3p, hsa-miR-219a-2-3p, hsa-miR-219b-3p, hsa-miR-22-3p, hsa-miR-22-5p, hsa-miR-221-3p, hsa-miR-222-3p, hsa-miR-223-5p, hsa-miR-224-3p,
hsa-miR-2392, hsa-miR-23a-3p, hsa-miR-23a-5p, hsa-miR-23b-3p, hsa-miR-23b-5p, hsa-miR-23c, hsa-miR-24-3p, hsa-miR-2467-5p, hsa-miR-25-3p, hsa-miR-26a-1-3p, hsa-miR-26a-2-3p, hsa-miR-26a-5p, hsa-miR-26b-5p, hsa-miR-27a-3p, hsa-miR-27b-3p, hsa-miR-2861, hsa-miR-2909, hsa-miR-296-3p, hsa-miR-298, hsa-miR-299-3p, hsa-miR-299-5p, hsa-miR-29a-3p, hsa-miR-29b-2-5p, hsa-miR-29b-3p, hsa-miR-29c-3p,
hsa-miR-300, hsa-miR-302a-3p, hsa-miR-302a-5p, hsa-miR-302b-3p, hsa-miR-302c-3p, hsa-miR-302c-5p, hsa-miR-302d-3p, hsa-miR-302e, hsa-miR-302f, hsa-miR-3064-3p, hsa-miR-3065-5p, hsa-miR-30a-3p, hsa-miR-30a-5p, hsa-miR-30b-3p, hsa-miR-30b-5p, hsa-miR-30c-1-3p, hsa-miR-30c-2-3p, hsa-miR-30c-5p, hsa-miR-30d-3p, hsa-miR-30d-5p, hsa-miR-30e-3p, hsa-miR-30e-5p, hsa-miR-31-5p, hsa-miR-3115, hsa-miR-3116,
hsa-miR-3118, hsa-miR-3119, hsa-miR-3120-3p, hsa-miR-3121-3p, hsa-miR-3121-5p, hsa-miR-3122, hsa-miR-3123, hsa-miR-3124-3p, hsa-miR-3127-3p, hsa-miR-3127-5p, hsa-miR-3130-3p, hsa-miR-3133, hsa-miR-3135b, hsa-miR-3136-5p, hsa-miR-3141, hsa-miR-3143, hsa-miR-3144-5p, hsa-miR-3145-3p, hsa-miR-3148, hsa-miR-3149, hsa-miR-3150a-3p, hsa-miR-3150b-3p, hsa-miR-3159, hsa-miR-3160-3p, hsa-miR-3162-3p,
hsa-miR-3162-5p, hsa-miR-3163, hsa-miR-3164, hsa-miR-3167, hsa-miR-3170, hsa-miR-3171, hsa-miR-3173-3p, hsa-miR-3175, hsa-miR-3176, hsa-miR-3180, hsa-miR-3180-3p, hsa-miR-3182, hsa-miR-3185, hsa-miR-3187-3p, hsa-miR-3187-5p, hsa-miR-3189-3p, hsa-miR-3189-5p, hsa-miR-3190-5p, hsa-miR-3192-5p, hsa-miR-3194-3p, hsa-miR-3196, hsa-miR-3198, hsa-miR-32-5p, hsa-miR-3200-3p, hsa-miR-320a-3p,
hsa-miR-320b, hsa-miR-320e, hsa-miR-324-5p, hsa-miR-326, hsa-miR-328-3p, hsa-miR-329-3p, hsa-miR-330-3p, hsa-miR-330-5p, hsa-miR-331-3p, hsa-miR-331-5p, hsa-miR-335-3p, hsa-miR-335-5p, hsa-miR-338-3p, hsa-miR-338-5p, hsa-miR-339-5p, hsa-miR-33a-5p, hsa-miR-340-3p, hsa-miR-340-5p, hsa-miR-342-3p, hsa-miR-342-5p, hsa-miR-345-3p, hsa-miR-34a-3p, hsa-miR-34a-5p, hsa-miR-3529-3p, hsa-miR-3605-5p,
hsa-miR-3606-3p, hsa-miR-3606-5p, hsa-miR-3609, hsa-miR-361-3p, hsa-miR-361-5p, hsa-miR-3613-3p, hsa-miR-3613-5p, hsa-miR-3614-5p, hsa-miR-3616-5p, hsa-miR-3619-5p, hsa-miR-362-3p, hsa-miR-362-5p, hsa-miR-3620-3p, hsa-miR-3622a-3p, hsa-miR-3622b-3p, hsa-miR-363-3p, hsa-miR-363-5p, hsa-miR-3646, hsa-miR-3652, hsa-miR-3658, hsa-miR-3662, hsa-miR-3663-5p, hsa-miR-3667-3p, hsa-miR-3667-5p, hsa-miR-367-3p,
hsa-miR-367-5p, hsa-miR-3670, hsa-miR-3671, hsa-miR-3672, hsa-miR-3675-3p, hsa-miR-3675-5p, hsa-miR-3677-5p, hsa-miR-3681-3p, hsa-miR-3688-3p, hsa-miR-3689a-3p, hsa-miR-3689b-3p, hsa-miR-3689c, hsa-miR-3689d, hsa-miR-369-3p, hsa-miR-369-5p, hsa-miR-3691-3p, hsa-miR-3691-5p, hsa-miR-3714, hsa-miR-371a-5p, hsa-miR-371b-5p, hsa-miR-372-3p, hsa-miR-372-5p, hsa-miR-373-3p, hsa-miR-373-5p, hsa-miR-374a-3p,
hsa-miR-374a-5p, hsa-miR-374b-5p, hsa-miR-374c-3p, hsa-miR-375-3p, hsa-miR-376a-2-5p, hsa-miR-376a-5p, hsa-miR-378a-3p, hsa-miR-378a-5p, hsa-miR-379-3p, hsa-miR-380-3p, hsa-miR-380-5p, hsa-miR-381-3p, hsa-miR-382-5p, hsa-miR-383-3p, hsa-miR-3908, hsa-miR-3909, hsa-miR-3910, hsa-miR-3911, hsa-miR-3913-5p, hsa-miR-3914, hsa-miR-3915, hsa-miR-3919, hsa-miR-3921, hsa-miR-3922-3p, hsa-miR-3924,
hsa-miR-3925-5p, hsa-miR-3926, hsa-miR-3928-3p, hsa-miR-3928-5p, hsa-miR-3934-3p, hsa-miR-3940-5p, hsa-miR-3941, hsa-miR-3942-5p, hsa-miR-3972, hsa-miR-3973, hsa-miR-3978, hsa-miR-410-3p, hsa-miR-411-3p, hsa-miR-421, hsa-miR-423-3p, hsa-miR-423-5p, hsa-miR-424-5p, hsa-miR-425-3p, hsa-miR-4251, hsa-miR-4252, hsa-miR-4259, hsa-miR-4260, hsa-miR-4261, hsa-miR-4262, hsa-miR-4264,
hsa-miR-4266, hsa-miR-4267, hsa-miR-4273, hsa-miR-4277, hsa-miR-4279, hsa-miR-4280, hsa-miR-4282, hsa-miR-4284, hsa-miR-429, hsa-miR-4291, hsa-miR-4294, hsa-miR-4304, hsa-miR-4306, hsa-miR-4309, hsa-miR-431-5p, hsa-miR-4311, hsa-miR-4312, hsa-miR-4314, hsa-miR-432-3p, hsa-miR-4323, hsa-miR-4324, hsa-miR-4325, hsa-miR-4328, hsa-miR-4329, hsa-miR-4421,
hsa-miR-4423-5p, hsa-miR-4424, hsa-miR-4426, hsa-miR-4428, hsa-miR-4430, hsa-miR-4432, hsa-miR-4435, hsa-miR-4439, hsa-miR-4443, hsa-miR-4450, hsa-miR-4452, hsa-miR-4453, hsa-miR-4458, hsa-miR-4463, hsa-miR-4467, hsa-miR-4468, hsa-miR-4476, hsa-miR-4477b, hsa-miR-4481, hsa-miR-4482-3p, hsa-miR-4483, hsa-miR-4484, hsa-miR-4487, hsa-miR-4488, hsa-miR-4493,
hsa-miR-4494, hsa-miR-4495, hsa-miR-4496, hsa-miR-4499, hsa-miR-4500, hsa-miR-4501, hsa-miR-4502, hsa-miR-4505, hsa-miR-4507, hsa-miR-450a-1-3p, hsa-miR-450a-2-3p, hsa-miR-450b-3p, hsa-miR-4511, hsa-miR-4512, hsa-miR-4513, hsa-miR-451b, hsa-miR-4521, hsa-miR-4524a-3p, hsa-miR-4524b-3p, hsa-miR-4525, hsa-miR-4530, hsa-miR-4535, hsa-miR-4536-5p, hsa-miR-4537, hsa-miR-4538,
hsa-miR-455-3p, hsa-miR-4633-3p, hsa-miR-4635, hsa-miR-4640-5p, hsa-miR-4643, hsa-miR-4644, hsa-miR-4646-5p, hsa-miR-4647, hsa-miR-4651, hsa-miR-4652-5p, hsa-miR-4653-5p, hsa-miR-4658, hsa-miR-4659a-3p, hsa-miR-4659b-3p, hsa-miR-466, hsa-miR-4662b, hsa-miR-4663, hsa-miR-4664-5p, hsa-miR-4665-5p, hsa-miR-4666a-3p, hsa-miR-4667-3p, hsa-miR-4668-3p, hsa-miR-4672, hsa-miR-4676-5p, hsa-miR-4677-5p,
hsa-miR-4679, hsa-miR-4680-5p, hsa-miR-4684-5p, hsa-miR-4685-5p, hsa-miR-4689, hsa-miR-4691-5p, hsa-miR-4694-3p, hsa-miR-4695-5p, hsa-miR-4696, hsa-miR-4697-5p, hsa-miR-4698, hsa-miR-4701-3p, hsa-miR-4701-5p, hsa-miR-4703-5p, hsa-miR-4706, hsa-miR-4707-5p, hsa-miR-4708-5p, hsa-miR-4709-3p, hsa-miR-4709-5p, hsa-miR-4712-3p, hsa-miR-4713-3p, hsa-miR-4715-5p, hsa-miR-4716-5p, hsa-miR-4719, hsa-miR-4722-3p,
hsa-miR-4723-5p, hsa-miR-4724-5p, hsa-miR-4725-5p, hsa-miR-4726-3p, hsa-miR-4726-5p, hsa-miR-4728-3p, hsa-miR-4728-5p, hsa-miR-4729, hsa-miR-4731-5p, hsa-miR-4733-5p, hsa-miR-4738-3p, hsa-miR-4739, hsa-miR-4742-3p, hsa-miR-4745-5p, hsa-miR-4747-3p, hsa-miR-4747-5p, hsa-miR-4749-5p, hsa-miR-4753-5p, hsa-miR-4755-3p, hsa-miR-4756-3p, hsa-miR-4756-5p, hsa-miR-4757-5p, hsa-miR-4758-5p, hsa-miR-4760-5p, hsa-miR-4764-3p,
hsa-miR-4765, hsa-miR-4766-3p, hsa-miR-4766-5p, hsa-miR-4767, hsa-miR-4768-5p, hsa-miR-4770, hsa-miR-4774-5p, hsa-miR-4775, hsa-miR-4776-5p, hsa-miR-4777-5p, hsa-miR-4778-3p, hsa-miR-4779, hsa-miR-4781-3p, hsa-miR-4781-5p, hsa-miR-4784, hsa-miR-4786-3p, hsa-miR-4786-5p, hsa-miR-4789-3p, hsa-miR-4789-5p, hsa-miR-4790-3p, hsa-miR-4793-3p, hsa-miR-4793-5p, hsa-miR-4795-5p, hsa-miR-4796-3p, hsa-miR-4797-5p,
hsa-miR-4802-3p, hsa-miR-4802-5p, hsa-miR-4803, hsa-miR-484, hsa-miR-486-5p, hsa-miR-487a-3p, hsa-miR-487a-5p, hsa-miR-487b-5p, hsa-miR-488-3p, hsa-miR-490-3p, hsa-miR-493-5p, hsa-miR-494-3p, hsa-miR-495-3p, hsa-miR-495-5p, hsa-miR-497-5p, hsa-miR-498-5p, hsa-miR-499a-3p, hsa-miR-499a-5p, hsa-miR-499b-3p, hsa-miR-499b-5p, hsa-miR-5000-5p, hsa-miR-5003-3p, hsa-miR-5004-3p, hsa-miR-5006-5p, hsa-miR-500a-3p,
hsa-miR-500a-5p, hsa-miR-500b-5p, hsa-miR-501-5p, hsa-miR-5010-5p, hsa-miR-5011-5p, hsa-miR-503-3p, hsa-miR-504-3p, hsa-miR-504-5p, hsa-miR-505-3p, hsa-miR-505-5p, hsa-miR-506-3p, hsa-miR-508-5p, hsa-miR-5087, hsa-miR-5089-5p, hsa-miR-509-3p, hsa-miR-5092, hsa-miR-5093, hsa-miR-511-3p, hsa-miR-512-3p, hsa-miR-512-5p, hsa-miR-513a-3p, hsa-miR-513a-5p, hsa-miR-513b-3p, hsa-miR-513c-3p, hsa-miR-514a-5p,
hsa-miR-515-5p, hsa-miR-516b-5p, hsa-miR-5186, hsa-miR-5189-5p, hsa-miR-518a-5p, hsa-miR-518d-5p, hsa-miR-518e-5p, hsa-miR-518f-5p, hsa-miR-5190, hsa-miR-5191, hsa-miR-5192, hsa-miR-5195-3p, hsa-miR-5196-3p, hsa-miR-5196-5p, hsa-miR-5197-3p, hsa-miR-5197-5p, hsa-miR-519a-3p, hsa-miR-519a-5p, hsa-miR-519b-3p, hsa-miR-519b-5p, hsa-miR-519c-3p, hsa-miR-519c-5p, hsa-miR-519d-3p, hsa-miR-519e-5p, hsa-miR-520a-3p,
hsa-miR-520b-3p, hsa-miR-520c-3p, hsa-miR-520c-5p, hsa-miR-520d-3p, hsa-miR-520d-5p, hsa-miR-520e-3p, hsa-miR-520g-3p, hsa-miR-520g-5p, hsa-miR-520h, hsa-miR-522-3p, hsa-miR-522-5p, hsa-miR-523-5p, hsa-miR-524-5p, hsa-miR-526a-5p, hsa-miR-526b-3p, hsa-miR-526b-5p, hsa-miR-527, hsa-miR-539-5p, hsa-miR-542-3p, hsa-miR-543, hsa-miR-544a, hsa-miR-544b, hsa-miR-545-5p, hsa-miR-548a-3p, hsa-miR-548a-5p,
hsa-miR-548ab, hsa-miR-548ad-5p, hsa-miR-548ae-5p, hsa-miR-548ah-5p, hsa-miR-548aj-5p, hsa-miR-548ak, hsa-miR-548am-5p, hsa-miR-548ao-5p, hsa-miR-548ap-5p, hsa-miR-548aq-5p, hsa-miR-548ar-3p, hsa-miR-548ar-5p, hsa-miR-548as-5p, hsa-miR-548au-5p, hsa-miR-548av-3p, hsa-miR-548aw, hsa-miR-548ax, hsa-miR-548ay-5p, hsa-miR-548az-3p, hsa-miR-548az-5p, hsa-miR-548b-5p, hsa-miR-548bb-5p, hsa-miR-548c-3p, hsa-miR-548c-5p, hsa-miR-548d-5p,
hsa-miR-548e-3p, hsa-miR-548f-3p, hsa-miR-548f-5p, hsa-miR-548g-3p, hsa-miR-548g-5p, hsa-miR-548h-5p, hsa-miR-548i, hsa-miR-548j-5p, hsa-miR-548l, hsa-miR-548n, hsa-miR-548o-3p, hsa-miR-548o-5p, hsa-miR-548p, hsa-miR-548s, hsa-miR-548t-5p, hsa-miR-548u, hsa-miR-548w, hsa-miR-548x-5p, hsa-miR-548y, hsa-miR-552-5p, hsa-miR-555, hsa-miR-556-3p, hsa-miR-5572, hsa-miR-558, hsa-miR-5580-3p,
hsa-miR-5582-3p, hsa-miR-5584-3p, hsa-miR-5584-5p, hsa-miR-5585-5p, hsa-miR-5586-3p, hsa-miR-5587-3p, hsa-miR-5589-3p, hsa-miR-5589-5p, hsa-miR-559, hsa-miR-5591-3p, hsa-miR-561-5p, hsa-miR-562, hsa-miR-563, hsa-miR-5680, hsa-miR-5681a, hsa-miR-5682, hsa-miR-569, hsa-miR-5690, hsa-miR-5691, hsa-miR-5692a, hsa-miR-5692b, hsa-miR-5692c, hsa-miR-5693, hsa-miR-5695, hsa-miR-5696,
hsa-miR-5697, hsa-miR-5698, hsa-miR-5699-3p, hsa-miR-5699-5p, hsa-miR-570-3p, hsa-miR-5700, hsa-miR-573, hsa-miR-574-5p, hsa-miR-575, hsa-miR-5787, hsa-miR-579-3p, hsa-miR-581, hsa-miR-582-5p, hsa-miR-583, hsa-miR-585-5p, hsa-miR-586, hsa-miR-588, hsa-miR-589-5p, hsa-miR-590-3p, hsa-miR-592, hsa-miR-598-3p, hsa-miR-603, hsa-miR-605-5p, hsa-miR-606, hsa-miR-607,
hsa-miR-6075, hsa-miR-6077, hsa-miR-6079, hsa-miR-608, hsa-miR-6083, hsa-miR-6088, hsa-miR-6089, hsa-miR-6090, hsa-miR-612, hsa-miR-6124, hsa-miR-6125, hsa-miR-6128, hsa-miR-613, hsa-miR-6131, hsa-miR-615-3p, hsa-miR-616-5p, hsa-miR-618, hsa-miR-619-5p, hsa-miR-625-5p, hsa-miR-629-5p, hsa-miR-630, hsa-miR-636, hsa-miR-638, hsa-miR-640, hsa-miR-644a,
hsa-miR-646, hsa-miR-647, hsa-miR-649, hsa-miR-6500-5p, hsa-miR-6501-3p, hsa-miR-6501-5p, hsa-miR-6504-3p, hsa-miR-6505-5p, hsa-miR-6506-5p, hsa-miR-6509-5p, hsa-miR-651-3p, hsa-miR-6510-3p, hsa-miR-6511b-5p, hsa-miR-6512-3p, hsa-miR-6512-5p, hsa-miR-6513-5p, hsa-miR-6514-3p, hsa-miR-6515-5p, hsa-miR-6516-3p, hsa-miR-652-3p, hsa-miR-652-5p, hsa-miR-655-5p, hsa-miR-656-3p, hsa-miR-659-3p, hsa-miR-659-5p,
hsa-miR-660-5p, hsa-miR-661, hsa-miR-663a, hsa-miR-664b-3p, hsa-miR-671-5p, hsa-miR-6715a-3p, hsa-miR-6718-5p, hsa-miR-6720-5p, hsa-miR-6727-3p, hsa-miR-6728-5p, hsa-miR-6730-5p, hsa-miR-6731-5p, hsa-miR-6734-3p, hsa-miR-6736-5p, hsa-miR-6737-5p, hsa-miR-6739-3p, hsa-miR-6741-5p, hsa-miR-6742-3p, hsa-miR-6744-3p, hsa-miR-6745, hsa-miR-6747-3p, hsa-miR-6747-5p, hsa-miR-6748-5p, hsa-miR-6751-3p, hsa-miR-6756-3p,
hsa-miR-6756-5p, hsa-miR-6759-3p, hsa-miR-6759-5p, hsa-miR-6760-5p, hsa-miR-6761-5p, hsa-miR-6763-3p, hsa-miR-6763-5p, hsa-miR-6764-5p, hsa-miR-6766-5p, hsa-miR-6767-3p, hsa-miR-6768-3p, hsa-miR-6768-5p, hsa-miR-6769a-5p, hsa-miR-6769b-5p, hsa-miR-6770-5p, hsa-miR-6771-3p, hsa-miR-6775-3p, hsa-miR-6776-5p, hsa-miR-6778-3p, hsa-miR-6778-5p, hsa-miR-6779-5p, hsa-miR-6780a-5p, hsa-miR-6782-3p, hsa-miR-6783-3p, hsa-miR-6783-5p,
hsa-miR-6785-5p, hsa-miR-6787-5p, hsa-miR-6788-5p, hsa-miR-6790-5p, hsa-miR-6792-3p, hsa-miR-6792-5p, hsa-miR-6793-5p, hsa-miR-6796-3p, hsa-miR-6798-5p, hsa-miR-6799-5p, hsa-miR-6801-5p, hsa-miR-6802-5p, hsa-miR-6805-3p, hsa-miR-6806-3p, hsa-miR-6809-3p, hsa-miR-6809-5p, hsa-miR-6811-5p, hsa-miR-6812-5p, hsa-miR-6815-5p, hsa-miR-6816-3p, hsa-miR-6816-5p, hsa-miR-6818-5p, hsa-miR-6819-5p, hsa-miR-6820-3p, hsa-miR-6822-3p,
hsa-miR-6824-5p, hsa-miR-6825-5p, hsa-miR-6827-3p, hsa-miR-6828-5p, hsa-miR-6830-5p, hsa-miR-6831-3p, hsa-miR-6832-5p, hsa-miR-6833-3p, hsa-miR-6837-5p, hsa-miR-6838-5p, hsa-miR-6839-3p, hsa-miR-6840-3p, hsa-miR-6842-3p, hsa-miR-6844, hsa-miR-6846-3p, hsa-miR-6849-3p, hsa-miR-6851-5p, hsa-miR-6852-5p, hsa-miR-6854-5p, hsa-miR-6855-3p, hsa-miR-6855-5p, hsa-miR-6856-3p, hsa-miR-6857-3p, hsa-miR-6858-5p, hsa-miR-6859-3p,
hsa-miR-6860, hsa-miR-6864-3p, hsa-miR-6865-3p, hsa-miR-6865-5p, hsa-miR-6867-5p, hsa-miR-6868-3p, hsa-miR-6869-5p, hsa-miR-6870-5p, hsa-miR-6871-3p, hsa-miR-6874-5p, hsa-miR-6876-5p, hsa-miR-6878-3p, hsa-miR-6878-5p, hsa-miR-6883-5p, hsa-miR-6884-3p, hsa-miR-6885-3p, hsa-miR-6888-5p, hsa-miR-6890-5p, hsa-miR-6891-5p, hsa-miR-6892-5p, hsa-miR-6894-3p, hsa-miR-6894-5p, hsa-miR-6895-3p, hsa-miR-7-5p, hsa-miR-7106-5p,
hsa-miR-7111-5p, hsa-miR-7113-5p, hsa-miR-7151-3p, hsa-miR-7154-3p, hsa-miR-7154-5p, hsa-miR-7155-5p, hsa-miR-7156-5p, hsa-miR-7158-3p, hsa-miR-7159-5p, hsa-miR-7160-5p, hsa-miR-7161-5p, hsa-miR-744-3p, hsa-miR-744-5p, hsa-miR-7515, hsa-miR-759, hsa-miR-760, hsa-miR-761, hsa-miR-765, hsa-miR-766-3p, hsa-miR-766-5p, hsa-miR-767-5p, hsa-miR-769-3p, hsa-miR-769-5p, hsa-miR-7703, hsa-miR-7705,
hsa-miR-7850-5p, hsa-miR-7853-5p, hsa-miR-7856-5p, hsa-miR-7976, hsa-miR-7977, hsa-miR-8053, hsa-miR-8055, hsa-miR-8057, hsa-miR-8060, hsa-miR-8061, hsa-miR-8063, hsa-miR-8064, hsa-miR-8069, hsa-miR-8070, hsa-miR-8077, hsa-miR-8081, hsa-miR-8085, hsa-miR-8087, hsa-miR-8485, hsa-miR-873-3p, hsa-miR-873-5p, hsa-miR-874-3p, hsa-miR-875-3p, hsa-miR-876-3p, hsa-miR-876-5p,
hsa-miR-877-3p, hsa-miR-877-5p, hsa-miR-887-5p, hsa-miR-890, hsa-miR-9-3p, hsa-miR-9-5p, hsa-miR-922, hsa-miR-924, hsa-miR-92a-1-5p, hsa-miR-92a-3p, hsa-miR-92b-3p, hsa-miR-92b-5p, hsa-miR-93-3p, hsa-miR-93-5p, hsa-miR-935, hsa-miR-938, hsa-miR-939-3p, hsa-miR-939-5p, hsa-miR-940, hsa-miR-96-3p, hsa-miR-98-3p, hsa-miR-98-5p, hsa-miR-99a-5p, hsa-miR-99b-5p
